TG(15:0/20:0/14:1(9Z))[iso6]
Homo sapiens, Harmonizome dataset HMDB Metabolites of Enzymes

Link: http://www.hmdb.ca/metabolites/HMDB11712
Set type: metabolite
Association: protein-metabolite associations by manual literature curation
Measurement: association by literature curation

Genes (26):
APOC2, CEL, CES1, DGAT1, DGAT2, GPAT3, LIPC, LIPE, LIPF, LIPG, LPL, MGLL, MOGAT1, MOGAT2, MOGAT3, MTTP, P4HB, PLB1, PLIN4, PNLIP, PNLIPRP1, PNLIPRP2, PNLIPRP3, PNPLA2, PNPLA3,
PNPLA4
